GO term: adherens junction disassembly
Species: Mus musculus
Database: Gene Ontology annotations
Description: The disaggregation of an adherens junction into its constituent components. An adherens junction is a cell-cell junction composed of the epithelial cadherin-catenin complex at which the cytoplasmic face of the plasma membrane is attached to actin filaments.
Identifier: GO:0120179
Parent terms: is a adherens junction organization; is a cell-cell junction disassembly
Aspect: biological process
Evidence codes: IEA electronic annotation

Genes annotated directly (1):
- Fer (FER tyrosine kinase): involved in, IEA
